Organism: Danio rerio
Source: FishEnrichr library Anatomy GeneRIF Predicted zscore
Set type: genes predicted for the term from their co-expression with genes already linked to it

Genes (70):
akap12b, alcamb, apela, bmp2b, brd2a, ccnd1, cdx4, cfdp1, chd7, ctcf, cxcr4a, cyp26a1, ddx27, ddx39ab, desi2, dvl2, etv4, etv5b, eve1, fbl, fgf3, fgf8a, foxa3, foxd3, foxi1,
fzd7b, gbx1, gdf3, grhl3, gsc, has2, hdac1, her1, her5, her7, hes3, irx7, med24, metap2b, mtrex, mych, nanog, noto, otx2a, pnrc2, pou5f3, rac1a, rbmx, sae1, sall4,
sfrp1a, smarca4a, smo, snai1a, snw1, sox11b, sox3, sox32, stm, tbx16, tbxta, tdgf1, tp53, uhrf1, vangl2, vgll4l, vox, vrtn, wnt8-2, wnt8a

Gene list: neuroectoderm
